OSTN (Homo sapiens): relations recorded in curated interaction databases

OSTN interacts with FAM107B (BioGRID) [PMID 33961781]; LRRC23 (BioGRID) [PMID 33961781]; PCNP (BioGRID) [PMID 33961781]; PEA15 (BioGRID) [PMID 33961781].